Organism: Xenopus laevis
Source: Gene Ontology annotations
Aspect: molecular function
Evidence codes: IEA electronic annotation; ISS sequence or structural similarity

Genes annotated directly (4):
- chrnb1.L (cholinergic receptor, nicotinic beta 1 L homeolog): enables, IEA
- chrnd.L (cholinergic receptor, nicotinic delta L homeolog): enables, IEA
- chrng.L (cholinergic receptor, nicotinic gamma L homeolog): enables, ISS
- chrne.L (cholinergic receptor, nicotinic epsilon L homeolog): enables, ISS

Further genes annotated to more specific terms (12):
chrna1.2.L, chrna1.L, chrna1.S, chrna2.L, chrna2.S, chrna4.L, chrna4.S, chrna7.L, chrna7.S, chrnb2.S, chrnb3.L, chrnb3.S

GO term: transmitter-gated monoatomic ion channel activity involved in regulation of postsynaptic membrane potential
Any transmitter-gated ion channel activity that is involved in regulation of postsynaptic membrane potential.
Identifier: GO:1904315
Parent terms: is a transmitter-gated monoatomic ion channel activity
Child terms with annotated genes: acetylcholine-gated monoatomic cation-selective channel activity (16)
